Organism: Homo sapiens
Source: Enrichr library DepMap WG CRISPR Screens Broad CellLines 2019
Set type: genes whose CRISPR knockout reduces the fitness of a cancer cell line
Resource: https://depmap.org/

Genes (322):
ABCB10 ABCG1 ABHD17A ACACA ACTG1 ADAR AIF1L AMBRA1 ANO1 AP1G2 ARHGAP5 ASB6 ATG2A ATMIN ATP1B3 ATP5F1A ATP5MC1 ATP5MG ATP5PB ATP5PD ATP5PF ATP5PO BET1 BIRC6 BRMS1
BRMS1L CAB39 CABP2 CABP4 CAND1 CARNS1 CARS2 CCDC106 CCDC12 CCDC137 CCDC51 CCL5 CCNB1IP1 CD164 CDH24 CDH5 CDK2AP2 CEBPE CEP135 CEP55 CEP68 CHCHD3 CHKA CHLSN CHTF18
CIT CIZ1 CLPX CMTM5 COA5 COA6 COX10 COX16 COX18 COX19 COX4I1 COXFA4 CPAMD8 CPT1A CS CTTN CWC25 CYFIP1 DHX29 DHX30 DNAJA1 DPPA2 DPPA5 DROSHA DUOXA2
ERBB2 ESPN FADD FDX1 FDX2 FECH FGF19 FGF4 FIS1 FLII FOXL2 FOXRED1 FSCN2 GADD45GIP1 GAL GEMIN2 GJD3 GOLGA6L6 GOLGA8N GON4L GPATCH1 GPI GSTP1 GTPBP10 H3C11
H4C12 HNRNPCL1 HNRNPUL2 HOXC4 IBA57 IFT57 IHO1 ITGB1 JPH4 KCNJ4 KCNK4 KHDC4 KIAA1143 KIF18B KIF20A KIF20B KIF2C KLF5 KRAS KRTAP10-9 KRTAP5-9 LIG3 LIMS1 LIN37 LIPT1
LLPH LRATD2 LRP1B LRP5 LTB4R2 LTBP3 MALSU1 MARCHF9 MARCKS MCM10 MEPE METTL23 MICB MINDY2 MIX23 MOK MPHOSPH6 MRGPRD MRM2 MRM3 MRPL1 MRPL22 MRPL23 MRPL24 MRPL30
MRPL37 MRPL44 MRPL46 MRPL47 MRPL48 MRPL51 MRPL58 MRPS15 MRPS2 MRPS28 MRPS30 MTERF3 MTERF4 MTG1 MTRF1L MTRFR MYB MYEOV NARS2 NDUFA10 NDUFA3 NDUFA5 NDUFAF4 NDUFAF7 NDUFB2
NDUFB3 NDUFB7 NDUFB9 NDUFC1 NDUFC2 NDUFS1 NDUFS8 NDUFV1 NDUFV2 NEMF NFE2L2 NMNAT1 NOA1 NSUN4 NUBPL OPA1 OR4N2 OVOL2 OXA1L PABIR1 PCNX3 PDCD6IP PFDN4 PIK3CA PITPNM1
PLGLB2 POLG POLQ POLR1G POTEI PPFIA1 PPME1 PPP1R1B PPP1R3E PPP6R3 PROCA1 PRPF39 PSME2 PTCD1 PTDSS1 PTMA PYGM PYURF RAB10 RAB4A RBFA RBIS RBM23 RBSN RBX1
RDM1 RELA REX1BD REXO2 RFC1 RFWD3 RHOA RNASEH1 RNF103 RNF123 RNF181 RPIA RPL13A RPS10 RPUSD3 RPUSD4 RRAGA RXRA SAMD4A SCO2 SCRT1 SH3RF2 SIVA1 SLC22A17 SLC25A19
SLC2A1 SLC30A9 SLC35G6 SLC39A10 SOX15 SPTSSA SSBP4 ST13 ST20 ST3GAL1 STAMBP STX4 STXBP1 TAMALIN TBC1D10C TBC1D16 TBX10 TEF TESMIN TIMM17A TIMMDC1 TM7SF2 TMEM240 TMEM242 TMEM82
TP63 TRAF2 TRIP6 TRIT1 TRMT10C TRNAU1AP TRUB2 TSSK4 TUBA4A TUBD1 TWF1 TXN2 TYMS UBE2C UBE2G1 UBE2O UBE2S UBE3D UBIAD1 UMPS UQCR10 USE1 USH1G USP53 UTP6
VPS16 VPS26A VPS39 WARS2 WBP1L WDR48 WDR54 WDR83 WDTC1 XRCC1 XXYLT1 YPEL1 YPEL4 ZBTB39 ZC3H13 ZNF133 ZNF24 ZNF506 ZNF622 ZNF658 ZNF728 ZPBP2

Set: BT-12
